Organism: Homo sapiens
Source: Enrichr library PFOCR Pathways 2023
Set type: genes read from a pathway figure of a published paper
Resource: https://pfocr.wikipathways.org/

Genes (9):
- AXIN2 (axin 2)
- BRAF (B-Raf proto-oncogene, serine/threonine kinase)
- EGF (epidermal growth factor)
- EGFR (epidermal growth factor receptor)
- LRP5 (LDL receptor related protein 5)
- LRP6 (LDL receptor related protein 6)
- PTEN (phosphatase and tensin homolog)
- SMO (smoothened, frizzled class receptor)
- SUFU (SUFU negative regulator of hedgehog signaling)

Gene list: PMC4988688 F3
Study: PMC4988688
